# Primary cortisol resistance

Organism: Homo sapiens
Source: Enrichr library Rare Diseases AutoRIF Gene Lists
Set type: genes associated with a disease
Resource: https://amp.pharm.mssm.edu/geneshot/

Genes (83):
- TG (thyroglobulin)
- CLDN5 (claudin 5)
- NCOA2 (nuclear receptor coactivator 2)
- ABCG2 (ATP binding cassette subfamily G member 2 (JR blood group))
- MC4R (melanocortin 4 receptor)
- HBA1 (hemoglobin subunit alpha 1)
- NPY (neuropeptide Y)
- TLR4 (toll like receptor 4)
- LPL (lipoprotein lipase)
- PRKAR1A (protein kinase cAMP-dependent type I regulatory subunit alpha)
- CSK (C-terminal Src kinase)
- ADIPOQ (adiponectin, C1Q and collagen domain containing)
- ARC (activity regulated cytoskeleton associated protein)
- MC1R (melanocortin 1 receptor)
- FEV (FEV transcription factor, ETS family member)
- CCL3 (C-C motif chemokine ligand 3)
- C6 (complement C6)
- BCR (BCR activator of RhoGEF and GTPase)
- BID (BH3 interacting domain death agonist)
- NR3C2 (nuclear receptor subfamily 3 group C member 2)
- CCL4 (C-C motif chemokine ligand 4)
- POMC (proopiomelanocortin)
- CORT (cortistatin)
- HSD11B2 (hydroxysteroid 11-beta dehydrogenase 2)
- MIP (major intrinsic protein of lens fiber)
- ANG (angiogenin)
- ABCB1 (ATP binding cassette subfamily B member 1)
- MBP (myelin basic protein)
- C3 (complement C3)
- CRH (corticotropin releasing hormone)
- PRL (prolactin)
- MC2R (melanocortin 2 receptor)
- TRH (thyrotropin releasing hormone)
- MSC (musculin)
- PGC (progastricsin)
- MTOR (mechanistic target of rapamycin kinase)
- IL11 (interleukin 11)
- NR3C1 (nuclear receptor subfamily 3 group C member 1)
- TANK (TRAF family member associated NFKB activator)
- HMGB1 (high mobility group box 1)
- PIP (prolactin induced protein)
- BPI (bactericidal permeability increasing protein)
- G0S2 (G0/G1 switch 2)
- CGA (glycoprotein hormones, alpha polypeptide)
- MYD88 (MYD88 innate immune signal transduction adaptor)
- CYP11B1 (cytochrome P450 family 11 subfamily B member 1)
- IDS (iduronate 2-sulfatase)
- IGFBP3 (insulin like growth factor binding protein 3)
- FKBP5 (FKBP prolyl isomerase 5)
- ALMS1 (ALMS1 centrosome and basal body associated protein)
- MYBBP1A (MYB binding protein 1a)
- GALE (UDP-galactose-4-epimerase)
- SRC (SRC proto-oncogene, non-receptor tyrosine kinase)
- LBP (lipopolysaccharide binding protein)
- PTEN (phosphatase and tensin homolog)
- GHRH (growth hormone releasing hormone)
- FGR (FGR proto-oncogene, Src family tyrosine kinase)
- KCNJ5 (potassium inwardly rectifying channel subfamily J member 5)
- RALBP1 (ralA binding protein 1)
- ERG (ETS transcription factor ERG)
- TGFB1 (transforming growth factor beta 1)
- DBP (D-box binding PAR bZIP transcription factor)
- CRP (C-reactive protein)
- CD14 (CD14 molecule)
- OCLN (occludin)
- FRY (FRY microtubule binding protein)
- RPS6 (ribosomal protein S6)
- STS (steroid sulfatase)
- ACR (acrosin)
- CYP11B2 (cytochrome P450 family 11 subfamily B member 2)
- SRD5A2 (steroid 5 alpha-reductase 2)
- PYY (peptide YY)
- GIP (gastric inhibitory polypeptide)
- TJP1 (tight junction protein 1)
- AVP (arginine vasopressin)
- TNF (tumor necrosis factor)
- CYP17A1 (cytochrome P450 family 17 subfamily A member 1)
- APOE (apolipoprotein E)
- AMN (amnion associated transmembrane protein)
- FOS (Fos proto-oncogene, AP-1 transcription factor subunit)
- MKI67 (marker of proliferation Ki-67)
- HSD11B1 (hydroxysteroid 11-beta dehydrogenase 1)
- RAN (RAN, member RAS oncogene family)
